Gene list: TG(22:0/22:1(13Z)/22:5(7Z,10Z,13Z,16Z,19Z))
Species: Homo sapiens
Database: Harmonizome dataset HMDB Metabolites of Enzymes
Link: http://www.hmdb.ca/metabolites/HMDB46603
Set type: metabolite
Association: protein-metabolite associations by manual literature curation
Measurement: association by literature curation

Genes (34):
APOA1, APOA4, APOA5, APOB, APOC3, APOE, CD36, CEL, CES1, CETP, CPT1A, CPT1B, CPT2, DGAT1, DGAT2, LIPA, LIPC, LIPE, LIPF, LIPG, LPL, MGLL, MOGAT1, MOGAT2, MOGAT3,
MTTP, P4HB, PLB1, PNLIP, PNLIPRP1, PNLIPRP2, PNPLA3, PNPLA4, SLC27A1
